Organism: Mus musculus
Source: Alliance of Genome Resources curated wild-type expression
Aspect: anatomical structure

Genes expressed here (5):
- Afdn (afadin, adherens junction formation factor): (TS21, immunohistochemistry) PMID:10704870
- Jag1 (jagged 1): (TS22, immunohistochemistry) PMID:19389370
- Nectin1 (nectin cell adhesion molecule 1): (TS21, immunohistochemistry) PMID:21769484
- Tjp1 (tight junction protein 1): (TS26, immunohistochemistry) PMID:26231217
- Usp9x (ubiquitin specific peptidase 9, X chromosome): (TS21, immunohistochemistry) PMID:10704870

Structure: anterior lens fiber
Identifier: EMAPA:17842
Parent terms: part of lens fiber
